# quinone binding

Organism: Caenorhabditis elegans
Source: Gene Ontology annotations
Aspect: molecular function
Evidence codes: IBA biological aspect of ancestor; IEA electronic annotation

Binding to a quinone, any member of a class of diketones derivable from aromatic compounds by conversion of two CH groups into CO groups with any necessary rearrangement of double bonds.

Genes annotated directly (1):
- dhs-25 ((3R)-3-hydroxyacyl-CoA dehydrogenase): enables, IBA

Genes annotated directly: enables, IEA (4):
gas-1, mig-38, nduf-2.2, nduf-7

Further genes annotated to more specific terms (4):
- ND4 (NADH dehydrogenase subunit 4)
- R144.13 (Coenzyme Q-binding protein COQ10 START domain-containing protein)
- sdhb-1 (Succinate dehydrogenase)
- sdhd-1 (Putative succinate dehydrogenase)

Identifier: GO:0048038
Parent terms: is a small molecule binding
Child terms with annotated genes: ubiquinone binding (4)
